# Endothelial cells, Ependymoma

Organism: Homo sapiens
Source: singleCellBase
Tissue: Ependymoma

Markers, PMID 32663469 (3):
IFITM1, CAV1, TM4SF1

Papers: Single-Cell RNA-Seq Reveals Cellular Hierarchies and Impaired Developmental Trajectories in Pediatric Ependymoma
